Gene set: HP_ABNORMAL_NASOPHARYNGEAL_ADENOID_MORPHOLOGY
Species: Homo sapiens
Database: MSigDB 2026.2.Hs, Human Phenotype Ontology
Description: Abnormal nasopharyngeal adenoid morphology. Any abnormality of nasopharyngeal adenoids. []
Exact source: HP:3000033

Members (8):
RSPRY1, ADAMTSL2, FBN1, IRF4, TRAF3, LTBP3, ZBTB7A, FLNA
